microRNA set: Sleep deprivation
Species: Homo sapiens
Database: miEAA, MNDR precursor

microRNAs (28):
hsa-let-7b hsa-let-7c hsa-let-7d hsa-let-7e hsa-mir-100 hsa-mir-125a hsa-mir-126 hsa-mir-127 hsa-mir-132 hsa-mir-139 hsa-mir-143 hsa-mir-145 hsa-mir-150 hsa-mir-185 hsa-mir-191 hsa-mir-22 hsa-mir-222 hsa-mir-23a hsa-mir-23b hsa-mir-27b hsa-mir-29a hsa-mir-30a hsa-mir-30d hsa-mir-30e hsa-mir-342
hsa-mir-487b hsa-mir-99a hsa-mir-99b
